Transcription factor: GSX2 (GS homeobox 2)
Species: Homo sapiens
Database: DoRothEA, low-confidence levels D and E
Confidence scale: A (highest, curated) to E (lowest, predicted from motifs or co-expression)

Confidence E, positive mode of regulation (419):
RNF125, H4C2, MAPK3, NRCAM, ERVV-1, RIMS1, NREP, ZFAND5, CTSS, PITX2, DNAJB4, TMTC1, ZFR2, ABTB3, NFKBIZ, NT5C1B-RDH14, MRGPRX1, ANAPC4, OR6C3, ZNF638, TRIP11, SORBS2, TFDP2, SERF1B, GMPR2,
OR56A1, CAPZA2, FETUB, ANAPC1, ARMC8, YTHDC1, SERPINA5, HDAC1, ZNF213, ZNF621, PDHX, SERPINB4, MID1, SHOX2, GIGYF2, FAM186A, C3orf38, SLC4A1AP, PIGB, CEP85L, CXADR, AHDC1, DLC1, LZTFL1, BTN3A1,
CPN1, CDH26, TRPC6, KDM1B, NEXN, KLHL12, FANCE, ZNF573, ZNF608, MARCHF9, SLC27A3, DZIP3, TRPS1, RNASE12, SMARCE1, SPRY1, HDAC9, RAP1B, SDC2, TTN, PGK1, STS, LMO3, COG5, GAR1,
CCPG1, COL18A1, SEC23A, SIPA1L1, MBTPS2, MAST4, MAN2B2, FSCN1, ANKRD17, OR5L1, VEPH1, BTN3A3, TMCO1, TAS2R38, DMD, TES, SPTLC2, ANKS1A, SLC9C2, GPX8, JHY, PYROXD2, OR51A4, TBC1D32, PLEKHH3,
LTV1, SULT1C3, FABP7, C2orf69, SNTG1, KIF2A, PDIA3, OR5B17, LRIG3, CNTN5, GLB1L3, RRH, RAET1E, SHLD1, CCDC14, PCYOX1L, DAOA, PXDC1, CFAP44, UBR2, SLC35B4, PHF20L1, INTS3, TMEM62, MANEA,
PNN, FNDC3A, NEDD8, UGT1A1, RIMS2, APBB3, PSMG1, DNAJC1, DEPDC1, CALCR, PANK2, KIAA0319, RGS4, KRTAP6-2, GRM4, SERPING1, COX7B2, OR2G3, CDC25B, KANSL1L, U2AF1, KRTAP1-5, CNOT3, KRTAP19-8, LANCL3,
CNR1, FLG, AXDND1, PRR5, DST, BCAR3, CAMK1G, PTHLH, PKM, OSCAR, MMS22L, IL38, KLHL9, MYO1H, ARHGEF12, CGA, CHST8, OR1C1, FBXL13, SRBD1, EFCAB6, CEP126, PSMG4, COG3, C3orf62,
CSN3, GRIA4, RGS17, SERPINC1, DDX20, TACC2, GADL1, ALG13, EEF1AKMT1, GPD2, TNRC6C, SLC9B2, SERINC1, CACNB2, FAM169A, COMMD5, GLIS2, PIERCE2, NOPCHAP1, MOK, PCSK5, FGL1, KCTD20, HOOK1, PTPRA,
MAEA, GSPT2, EEF2, DSG1, DNAJB14, ZSCAN32, HOXC12, LAMA1, DGCR8, HESX1, DENND1A, USP54, HNF1B, PARP12, CEP290, MYBPC1, SMG6, SYTL5, DAPL1, ALKBH5, TAF1A, MCM3AP, PLCE1, PDC, STOX2,
STAM, CPEB4, USP45, MAGEC3, TAF11, MED14, TENM2, CLCF1, PLXDC2, TMEM232, SLC4A4, MYCBP2, NBEAL1, SPEN, IL11RA, PCBD1, SHROOM3, PLEKHA5, UBR3, ALG8, NIPA2, ESCO2, MS4A14, GPATCH2L, DUSP7,
STT3A, GALNT14, RGCC, ZAR1L, GFRAL, ZC3H13, TBC1D20, ZNF568, RBBP8, RGS2, CARD10, OR4K1, OCLN, ACOT9, KATNIP, OR4A47, GPR39, PRR4, MACROH2A2, ELMO1, S100A4, RXFP3, PHLPP1, MRGPRD, CDK8,
CD4, SH3D19, SFXN1, MOBP, NAV3, VEZT, DBX1, INPP1, C11orf65, GLYATL1, CEP295, CDIN1, TMEM106A, HPDL, TANC1, ZSCAN9, TAGLN2, SARAF, ZNF365, NBPF11, CCNB2, RC3H2, ERMARD, ARMCX6, OR7G2,
VANGL2, PRMT8, SEMA3D, ITGAM, CRIPTO, C6orf141, MTHFR, MAPRE2, NAA60, GTF3C2, SP8, UBAP2L, SLC38A10, KRABD1, SPATA13, COL14A1, GATAD1, AASDHPPT, ELMOD1, ZHX3, FAM53B, G6PC2, DCAF5, SIRT2, HERC5,
KARS1, NPEPPS, MTDH, SPIC, MTMR4, TMEM267, XRN2, POU2F1, OTOGL, SEL1L3, SMC6, MYF6, PARPBP, STRIP1, CHD9, ST3GAL4, ADGRV1, BMX, TAC1, TINAG, SLC12A6, SNX30, ZNF511, HRH1, FUT1,
STRA8, ABHD3, AASDH, UTRN, DND1, GJD2, H2AC11, EDA, TTLL5, EBPL, ZNF211, HSD17B11, PLAGL1, KRT6A, NMU, MDGA2, FXR1, SHKBP1, SLC6A4, DNAJC2, CXCL9, GLYATL2, PPP1R3A, PPP1R9A, BRF1,
MOSPD2, WDR47, TBCK, RSL24D1, MAP3K7, IRAG1, ITGB1BP2, EMC1, SMR3B, TMPRSS3, SLC35C1, MED6, DSG3, CPNE1, ELP4, TMEM247, FGR, ATP11B, DCT, IRX5, TOGARAM2, BAZ2B, OR10T2, MAT2B, LRRIQ3,
CRYZL1, ANK3, TAAR9, YAP1, CRPPA, COQ10B, VIL1, B4GALNT2, NEDD4L, KRT6B, CCDC27, NME9, TIRAP, EIF3E, SERPINB9, B4GALT3, MYLK, ZNF57, TPBG
